positive regulation of thyroid hormone generation
Sus scrofa, Gene Ontology annotations

Any process that activates or increases the frequency, rate or extent of thyroid hormone generation.

Identifier: GO:2000611
Parent terms: is a positive regulation of hormone metabolic process; is a regulation of thyroid hormone generation
Regulates: positively regulates thyroid hormone generation
Aspect: biological process
Evidence codes: IEA electronic annotation

Genes annotated directly (2):
- GATA3 (GATA binding protein 3): involved in, IEA
- SLCO1C1 (solute carrier organic anion transporter family member 1C1): involved in, IEA
